Cytomegalovirus DNA polymerase messenger RNA (CMV DNA polymerase mRNA)
Therapeutic Target Database, discontinued target

Gene: CMV DNA polymerase mRNA
Synonyms: UL54 (mRNA); HFLF2 (mRNA); DNA polymerase catalytic subunit (mRNA)
Class: mRNA target
EC number: EC 2.7.7.7
Function: The replication complex is composed of six viral proteins: the DNA polymerase, processivity factor, primase, primase-associated factor, helicase, and ssDNA-binding protein. Replicates viral genomic DNA in the late phase of lytic infection, producing long concatemeric DNA.

Drugs by highest clinical status
Withdrawn from market: ISIS 2922
